DisGeNET Gene-Disease Associations
Organism: Homo sapiens
Source: Harmonizome
Gene-disease associations sourced from curated repositories, GWAS catalogues, animal models and the scientific literature

FGFR3 (Lethal Short-Limbed Short Stature)
IL1B (Folliculitis Decalvans)
AGXT, SLC7A13 (Oxalate Crystalluria)
CYP4V2 (Marginal Corneal Dystrophy)
GDF6, SDC2, SMAD6 (Leri Pleonosteosis)
CLN3 (Obstruction Of Colon)
PCYT1A (Calcified Aneurysm)
EPO (Inguinal Lymphadenopathy)
VWF (Chromosome 12 Ring)
BGLAP, PTH (Hungry Bone Syndrome)
PI4KA (Polymicrogyria, Perisylvian, With Cerebellar Hypoplasia And Arthrogryposis)
DLX3 (Periapical Tooth Abscess)
BAAT, EPHX1, TJP2 (Hypercholanemia, Familial)
CD59 (Primary Cd59 Deficiency)
DCN, HGF, IL1B, NLRP3, TGFB1 (Fibrosis Of Urinary Bladder)
PDLIM7 (Salivary Gland Lymphoepithelial Carcinoma)
HARS1, HTR1A (Depression Anxiety Disorder)
ERBB2 (Breast Apocrine Adenosis)
C9 (Nodular Elastoidosis)
CACNA1D (Primary Aldosteronism, Seizures, And Neurologic Abnormalities)
ATR (Cutaneous Telangiectasia And Cancer Syndrome, Familial)
BCAT2, BCKDHA, BCKDHB, DBT, PPM1K (Classic Maple Syrup Urine Disease)
REN (Page Kidney)
ESCO2 (Frontal Encephalocele)
HFE (Severe Left Ventricular Systolic Dysfunction)
TICAM1, TLR4, TRIM69 (Intraocular Infection)
AQP4, RPL10 (Panencephalitis)
B2M, COG8, HSPB1, SETX, SPTLC1 (Chronic Axonal Neuropathy; An abnormality characterized by chronic impairment of the normal functioning of the axons. (Human Phenotype Ontology, HP_0007267))
ZFPM2 (Diaphragmatic Hernia)
HRAS (Costello Syndrome, Severe)
